# regulation of mitochondrial ATP synthesis coupled proton transport

Organism: Macaca mulatta
Source: Gene Ontology annotations
Aspect: biological process
Evidence codes: IBA biological aspect of ancestor; IEA electronic annotation

Any process that modulates the frequency, rate or extent of mitochondrial ATP synthesis coupled proton transport.

Genes annotated directly (3):
- ANTKMT (adenine nucleotide translocase lysine methyltransferase): involved in, IBA
- ATPSCKMT (ATP synthase c subunit lysine N-methyltransferase): involved in, IEA; IBA
- DNAJC30 (DnaJ heat shock protein family (Hsp40) member C30): involved in, IEA

Further genes annotated to more specific terms (1):
ATP5IF1

Identifier: GO:1905706
Parent terms: is a regulation of ATP biosynthetic process
Regulates: regulates proton motive force-driven mitochondrial ATP synthesis
Child terms with annotated genes: negative regulation of mitochondrial ATP synthesis coupled proton transport (1)
